lipid translocation (GO:0034204)
Danio rerio, FishEnrichr library GO Biological Process 2018

Set type: genes annotated to a Gene Ontology biological process

Genes (15):
- atp10a (ATPase phospholipid transporting 10A)
- atp10b (ATPase phospholipid transporting 10B)
- atp10d (ATPase phospholipid transporting 10D)
- atp11a (ATPase phospholipid transporting 11A)
- atp11c (ATPase phospholipid transporting 11C (ATP11C blood group))
- atp8a1 (ATPase phospholipid transporting 8A1)
- atp8a2 (ATPase phospholipid transporting 8A2)
- atp8b1 (ATPase phospholipid transporting 8B1)
- atp8b2 (ATPase phospholipid transporting 8B2)
- atp8b3 (ATPase phospholipid transporting 8B3)
- atp8b4 (ATPase phospholipid transporting 8B4)
- atp8b5a (ATPase phospholipid transporting 8B5a)
- atp9b (ATPase phospholipid transporting 9B)
- rft1 (RFT1 homolog)
- si:dkey-211e20
